# PAX5 (paired box 5) (part 2 of 7)

Organism: Homo sapiens
Source: GTRD 20.06
Method: at least one ChIP-seq meta-cluster of the factor in the promoter, -1000 to +100 bp from the transcription start site

Bound genes, continued:
CDC37, CDC37L1, CDC37L1-DT, CDC40, CDC42, CDC42BPB, CDC42BPG, CDC42EP3, CDC42EP4, CDC42SE1, CDC42SE2, CDC45, CDC50A, CDC5L, CDC6, CDC73, CDCA2, CDCA3, CDCA4, CDCA5, CDCA7, CDCA7L, CDCA8, CDH1, CDH13-AS2,
CDH15, CDH16, CDH17, CDH18, CDH23, CDH24, CDH3, CDHR1, CDHR2, CDHR3, CDIN1, CDIP1, CDIPT, CDIPTOSP, CDK1, CDK10, CDK11A, CDK11B, CDK12, CDK13, CDK14, CDK15, CDK16, CDK17, CDK18,
CDK19, CDK20, CDK2AP1, CDK2AP2, CDK4, CDK5, CDK5R1, CDK5R2, CDK5RAP1, CDK5RAP2, CDK5RAP3, CDK6, CDK6-AS1, CDK7, CDK8, CDK9, CDKAL1, CDKL1, CDKL2, CDKL3, CDKL5, CDKN1A, CDKN1B, CDKN1C, CDKN2A,
CDKN2AIP, CDKN2B, CDKN2B-AS1, CDKN2C, CDKN2D, CDNF, CDON, CDPF1, CDR2, CDR2-DT, CDRT15P3, CDS1, CDS2, CDT1, CDV3, CDYL, CDYL-AS1, CDYL2, CEACAM1, CEACAM19, CEACAM21, CEACAM22P, CEACAM7, CEBPA, CEBPA-DT,
CEBPB-AS1, CEBPD, CEBPE, CEBPG, CEBPZ, CEBPZOS, CECR2, CELA2B, CELF1, CELF2, CELF5, CELF6, CELSR1, CELSR2, CELSR3, CEMIP, CEMIP2, CEMP1, CENATAC, CENPA, CENPB, CENPBD1P, CENPC, CENPE, CENPF,
CENPH, CENPI, CENPK, CENPL, CENPM, CENPN, CENPO, CENPP, CENPQ, CENPS, CENPS-CORT, CENPT, CENPU, CENPV, CENPW, CENPX, CEP104, CEP112, CEP120, CEP126, CEP128, CEP131, CEP135, CEP152, CEP162,
CEP164, CEP170, CEP170B, CEP19, CEP192, CEP20, CEP250, CEP290, CEP295, CEP350, CEP41, CEP43, CEP44, CEP55, CEP57, CEP57L1, CEP63, CEP68, CEP70, CEP72, CEP76, CEP78, CEP83, CEP83-DT, CEP85,
CEP85L, CEP89, CEP95, CEP97, CEPT1, CER1, CERCAM, CERK, CERKL, CERS2, CERS4, CERS5, CERS6, CERT1, CES1, CES2, CES3, CES4A, CETN2, CETN3, CETN3-AS1, CFAP107, CFAP119, CFAP157, CFAP184,
CFAP184-OT1, CFAP20, CFAP206, CFAP20DC, CFAP210, CFAP251, CFAP263, CFAP276, CFAP298, CFAP298-TCP10L, CFAP299, CFAP36, CFAP410, CFAP418, CFAP43, CFAP46, CFAP52, CFAP53, CFAP54, CFAP57, CFAP58, CFAP58-DT, CFAP61, CFAP65, CFAP68,
CFAP69, CFAP69P1, CFAP70, CFAP73, CFAP96, CFAP97, CFAP97D2, CFAP99, CFDP1, CFH, CFHR4, CFL1, CFL2, CFLAR, CFLAR-AS1, CFP, CGAS, CGB2, CGB7, CGGBP1, CGN, CGRRF1, CHAC1, CHAF1A, CHAF1B,
CHAMP1, CHCHD1, CHCHD10, CHCHD2, CHCHD2P1, CHCHD3, CHCHD4, CHCHD5, CHCHD6, CHCHD7, CHCT1, CHD1, CHD1L, CHD2, CHD3, CHD4, CHD6, CHD7, CHD8, CHD9, CHDH, CHEK1, CHEK2, CHERP, CHFR,
CHI3L2, CHIC1, CHIC2, CHID1, CHILL1, CHIT1, CHKA, CHKB, CHKB-CPT1B, CHKB-DT, CHL1, CHLSN, CHML, CHMP1A, CHMP1B, CHMP2A, CHMP2B, CHMP3, CHMP4A, CHMP4B, CHMP4C, CHMP5, CHMP6, CHMP7, CHN1,
CHN2, CHORDC1, CHP1, CHPF, CHPF2, CHPT1, CHRAC1, CHRNA1, CHRNA4, CHRNA5, CHRNA6, CHRNA7, CHRNB4, CHRNE, CHROMR, CHST10, CHST11, CHST12, CHST14, CHST15, CHST2, CHST3, CHSY1, CHTF18, CHTF8,
CHTOP, CHUK, CHURC1, CHURC1-FNTB, CIAO1, CIAO2A, CIAO2B, CIAO3, CIAPIN1, CIB1, CIB2, CIBAR1, CIBAR1-DT, CIC, CIDEA, CIDEB, CIDECP1, CIITA, CILK1, CILP2, CIMAP1B, CIMAP1C, CIMAP3, CIMIP2C, CIMIP6,
CINP, CIP2A, CIPC, CIRBP, CIROZ, CIRSR, CISD1, CISD2, CISD3, CISH, CISTR, CIT, CITED2, CITED4, CIZ1, CKAP2, CKAP2-DT, CKAP2L, CKAP4, CKAP5, CKB, CKLF, CKLF-CMTM1, CKMT2-AS1, CKS1B,
CKS2, CLASP1, CLASP2, CLASRP, CLBA1, CLCN2, CLCN3, CLCN4, CLCN5, CLCN6, CLCN7, CLDN1, CLDN11, CLDN12, CLDN14, CLDN14-AS1, CLDN16, CLDN23, CLDN6, CLDN7, CLDND1, CLDND1-AS1, CLDND2, CLEC11A, CLEC12A,
CLEC16A, CLEC17A, CLEC19A, CLEC2D, CLEC3B, CLEC4OP, CLEC7A, CLECL1P, CLGN, CLHC1, CLIC1, CLIC3, CLIC4, CLIC5, CLINT1, CLIP1, CLIP2, CLIP4, CLK1, CLK2, CLK3, CLK4, CLMB, CLMN, CLN3,
CLN5, CLN6, CLN8, CLN8-AS1, CLNK, CLNS1A, CLOCK, CLP1, CLPB, CLPP, CLPSL2, CLPTM1, CLPTM1L, CLPX, CLRN1, CLSPN, CLSTN1, CLSTN2, CLSTN3, CLTA, CLTB, CLTC, CLTCL1, CLU, CLUH,
CLUHP3, CLUL1, CLYBL, CMAHP, CMAS, CMBL, CMC1, CMC2, CMC4, CMIP, CMKLR1, CMKLR2, CMPK2, CMTM2, CMTM3, CMTM4, CMTM6, CMTM7, CMTR1, CMTR2, CNBD2, CNBP, CNDP2, CNEP1R1, CNGA1,
CNGA4, CNIH1, CNIH2, CNIH3, CNKSR1, CNN2, CNN3, CNNM2, CNNM3, CNNM4, CNOT1, CNOT10, CNOT11, CNOT12, CNOT2, CNOT4, CNOT6, CNOT6L, CNOT7, CNOT8, CNOT9, CNP, CNPPD1, CNPY2, CNPY4,
CNR1, CNR2, CNST, CNTD1, CNTLN, CNTN1, CNTN2, CNTNAP2, CNTNAP4, CNTRL, CNTROB, COA1, COA3, COA4, COA5, COA6, COA6-AS1, COA7, COA8, COASY, COCH, COG1, COG2, COG3, COG4,
COG5, COG6, COG7, COG8, COIL, COL12A1, COL13A1, COL14A1, COL16A1, COL19A1, COL1A1, COL20A1, COL22A1, COL27A1, COL2A1, COL4A2, COL4A2-AS2, COL4A3, COL4A4, COL4A6, COL6A1, COL6A3, COL6A4P1, COL7A1, COL8A2,
COL9A2, COL9A3, COLCA1, COLEC11, COLGALT1, COMMD1, COMMD10, COMMD2, COMMD3, COMMD3-BMI1, COMMD4, COMMD5, COMMD6, COMMD7, COMMD8, COMMD9, COMP, COMT, COMTD1, COP1, COPA, COPB1, COPB2, COPB2-DT, COPE,
COPG1, COPG2, COPRS, COPS2, COPS3, COPS4, COPS5, COPS5P2, COPS6, COPS7A, COPS7B, COPS8, COPS8-DT, COPS9, COPZ1, COPZ2, COQ10A, COQ10B, COQ2, COQ4, COQ5, COQ6, COQ7, COQ7-DT, COQ8A,
COQ8B, COQ9, CORO1A, CORO1B, CORO1C, CORO2A, CORO2B, CORO6, CORO7, CORO7-PAM16, COSMOC, COTL1, COX10, COX10-DT, COX11, COX14, COX15, COX16, COX17, COX18, COX19, COX20, COX4I1, COX4I2, COX5A,
COX5B, COX6A1, COX6B1, COX6C, COX7A2, COX7A2L, COX7C, COX7CP3, COX8A, COXFA4, COXFA4L2, COXFA4L3, CPAMD8, CPAP, CPB1, CPB2-AS1, CPD, CPE, CPEB2, CPEB2-DT, CPEB3, CPEB4, CPED1, CPLANE1, CPLANE2,
CPLX1, CPM, CPNE1, CPNE2, CPNE3, CPNE5, CPNE6, CPNE7, CPNE8, CPNE9, CPOX, CPPED1, CPS1, CPSF1, CPSF1P1, CPSF2, CPSF3, CPSF4, CPSF6, CPSF7, CPT1A, CPT1B, CPT2, CPTP, CPVL,
CPXM1, CR1, CR1L, CR2, CR559946.1, CR559946.2, CR936218.1, CRABP2, CRACD, CRACDL, CRACR2A, CRACR2B, CRADD, CRAMP1, CRAT, CRAT37, CRBN, CRCP, CREB1, CREB3, CREB3L2, CREB3L4, CREB5, CREBBP, CREBL2,
CREBRF, CREBZF, CREG1, CRELD1, CRELD2, CREM, CRIP1, CRIP2, CRIP3, CRIPT, CRISPLD1, CRISPLD2, CRK, CRKL, CRLF1, CRLF2, CRLF3, CRLS1, CRNKL1, CROCC, CROCCP2, CROCCP3, CROT, CRPPA, CRTAP,
CRTC1, CRTC2, CRTC3, CRTC3-AS1, CRX, CRY1, CRY2, CRYBB2P1, CRYBG1, CRYBG2, CRYBG3, CRYGN, CRYGS, CRYL1, CRYM, CRYZ, CS, CSAD, CSDE1, CSE1L, CSE1L-DT, CSF1, CSF2RA, CSF2RB, CSF2RBP1,
CSF3, CSGALNACT1, CSGALNACT2, CSGALNACT2-DT, CSHL1, CSK, CSKMT, CSMD1, CSMD3, CSNK1A1, CSNK1D, CSNK1E, CSNK1G1, CSNK1G2, CSNK1G3, CSNK2A1, CSNK2A2, CSNK2B, CSPG4P13, CSPP1, CSRNP1, CSRNP2, CSRP1, CSRP1-AS1, CSRP2,
CST13P, CST3, CST4, CST9, CSTB, CSTF1, CSTF2, CSTF2T, CSTF3, CSTF3-DT, CSTP2, CSTPP1, CT62, CT66, CT70, CT75, CTB-30L5.1, CTBP1, CTBP1-DT, CTBP2, CTBS, CTC1, CTCF, CTCFL, CTDNEP1,
CTDP1, CTDSP1, CTDSP2, CTDSPL2, CTH, CTHRC1, CTIF, CTNNA1, CTNNA1-AS1, CTNNB1, CTNNBIP1, CTNNBL1, CTNND1, CTNS, CTPS1, CTPS2, CTR9, CTRB1, CTSA, CTSB, CTSC, CTSD, CTSF, CTSH, CTSO,
CTSS, CTSV, CTSZ, CTTN, CTTNBP2, CTTNBP2NL, CTU1, CTU2, CUEDC1, CUEDC2, CUL1, CUL2, CUL3, CUL4A, CUL4B, CUL5, CUL7, CUL9, CUTA, CUTC, CUX1, CWC15, CWC22, CWC25, CWC27,
CWF19L1, CWF19L2, CX3CR1, CXADR, CXCL12, CXCL16, CXCR3, CXCR4, CXCR5, CXorf38, CXorf58, CXXC1, CXXC4, CXXC4-AS1, CXXC5, CXXC5-AS1, CYB561, CYB561A3, CYB561D1, CYB561D2, CYB5A, CYB5B, CYB5D1, CYB5D2, CYB5R1,
CYB5R2, CYB5R3, CYB5R4, CYB5R5, CYBA, CYBC1, CYC1, CYCS, CYFIP2, CYGB, CYLD, CYP1A1, CYP1B1, CYP1B1-AS1, CYP20A1, CYP26A1, CYP27B1, CYP2E1, CYP2R1, CYP2U1, CYP39A1, CYP46A1, CYP4F35P, CYP4F36P, CYP4V2,
CYP51A1, CYP51A1-AS1, CYP7B1, CYREN, CYRIB, CYS1, CYSRT1, CYSTM1, CYTH1, CYTH2, CYTH3, CYTH4, CYTIP, CYTOR, CZIB, CZIB-DT, D2HGDH, DAAM1, DAB1, DAB1-AS1, DAB2IP, DACT1, DACT3, DACT3-AS1, DAD1,
DAG1, DAGLA, DAGLB, DALRD3, DANCR, DAND5, DAP, DAP-DT, DAP3, DAPK1, DAPK2, DAPK3, DAPP1, DARS1, DARS1-AS1, DARS2, DAW1, DAXX, DAZAP1, DAZAP2, DBF4, DBF4B, DBI, DBIL5P, DBN1,
DBNDD1, DBNDD2, DBNL, DBP, DBR1, DCAF1, DCAF11, DCAF12, DCAF13, DCAF15, DCAF16, DCAF17, DCAF4, DCAF5, DCAF6, DCAF7, DCAF8, DCAF8L1, DCAKD, DCBLD2, DCDC1, DCDC2, DCK, DCLK1, DCLRE1A,
DCLRE1B, DCLRE1C, DCP1A, DCP1B, DCP2, DCPH1, DCTD, DCTN1, DCTN2, DCTN4, DCTN5, DCTN6, DCTN6-DT, DCTPP1, DCUN1D1, DCUN1D2, DCUN1D3, DCUN1D4, DCUN1D5, DCXR, DCXR-DT, DDAH2, DDB1, DDB2, DDC-AS1,
DDHD1, DDHD1-DT, DDHD2, DDI2, DDIAS, DDIT3, DDIT4, DDIT4-AS1, DDN, DDOST, DDR1, DDR2, DDRGK1, DDX1, DDX10, DDX11, DDX11-AS1, DDX11L2, DDX17, DDX18, DDX19A, DDX19A-DT, DDX19B, DDX21, DDX23,
DDX24, DDX25, DDX27, DDX31, DDX39A, DDX39B, DDX39B-AS1, DDX3X, DDX41, DDX42, DDX46, DDX47, DDX49, DDX5, DDX50, DDX51, DDX52, DDX53, DDX54, DDX55, DDX56, DDX59, DDX59-AS1, DDX6, DDX60,
DDX60L, DEAF1, DECR1, DECR2, DEDD, DEDD2, DEF6, DEF8, DEFB121, DEFB129, DEFB130C, DEFB132, DEGS1, DEGS2, DEK, DELE1, DEMA1, DENND10, DENND11, DENND1A, DENND1B, DENND1C, DENND2A, DENND2B, DENND2D,
DENND3, DENND3-AS1, DENND4A, DENND4B, DENND4C, DENND5A, DENND5B, DENND5B-AS1, DENND6A, DENND6A-DT, DENND6B, DENR, DEPDC1, DEPDC1B, DEPDC4, DEPDC5, DEPDC7, DEPTOR, DERA, DERL1, DERL2, DERL3, DESI1, DESI2, DET1,
DEXI, DFFA, DFFB, DGAT1, DGAT2, DGAT2-DT, DGAT2L6, DGAT2L7P, DGCR2, DGCR6L, DGCR8, DGKA, DGKD, DGKE, DGKG, DGKH, DGKQ, DGKZ, DGLUCY, DGUOK, DHCR24, DHCR7, DHCR7-DT, DHDDS, DHDH,
DHFR, DHFR2, DHH-AS1, DHODH, DHPS, DHRS1, DHRS12, DHRS13, DHRS3, DHRS4, DHRS4-AS1, DHRS4L1, DHRS4L2, DHRS7, DHRS7B, DHRS9, DHTKD1, DHX15, DHX16, DHX29, DHX30, DHX32, DHX33, DHX34, DHX35,
DHX36, DHX37, DHX38, DHX40, DHX57, DHX58, DHX8, DHX9, DIABLO, DIAPH1, DIAPH1-AS1, DIAPH2, DIAPH3, DICER1, DICER1-AS1, DIDO1, DIMT1, DIMT1P1, DIO1, DIO2, DIP2A, DIP2B, DIP2C-AS2, DIPK1A, DIPK1B,
DIPK2A, DIRC3, DIS3, DIS3L, DIS3L-AS1, DIS3L2, DISC1, DISP2, DISP3, DIXDC1, DKC1, DKKL1, DLAT, DLC1, DLD, DLEC1, DLEU2, DLG1, DLG1-AS1, DLG2, DLG3-AS1, DLG4, DLG5, DLGAP1, DLGAP2,
DLGAP3, DLGAP4, DLGAP4-AS1, DLGAP5, DLL1, DLL3, DLL4, DLST, DLX1, DLX2, DLX2-DT, DLX4, DMAC1, DMAC2, DMAC2L, DMAP1, DMC1, DMD, DMGDH, DMKN, DMP1, DMRT1, DMTF1, DMTF1-AS1, DMWD,
DMXL1, DMXL2, DNA2, DNAAF1, DNAAF10, DNAAF11, DNAAF19, DNAAF2, DNAAF3, DNAAF4, DNAAF4-CCPG1, DNAAF5, DNAAF8, DNAAF9, DNAH10, DNAH14, DNAH17, DNAH2, DNAH3, DNAH7, DNAH8, DNAI1, DNAI3, DNAI4, DNAI7,
DNAJA1, DNAJA2, DNAJA2-DT, DNAJA3, DNAJA4, DNAJA4-DT, DNAJB1, DNAJB11, DNAJB12, DNAJB13, DNAJB14, DNAJB2, DNAJB4, DNAJB5, DNAJB5-DT, DNAJB6, DNAJB6P7, DNAJC1, DNAJC10, DNAJC11, DNAJC13, DNAJC14, DNAJC16, DNAJC17, DNAJC18,
DNAJC19, DNAJC2, DNAJC21, DNAJC22, DNAJC24, DNAJC25, DNAJC25-GNG10, DNAJC27, DNAJC27-AS1, DNAJC28, DNAJC3, DNAJC3-DT, DNAJC30, DNAJC4, DNAJC5, DNAJC6, DNAJC7, DNAJC8, DNAJC9, DNAJC9-AS1, DNAL1, DNAL4, DNASE1, DNASE1L1, DNASE1L3,
DNASE2, DNLZ, DNM1, DNM1L, DNM2, DNM3, DNMBP, DNMT1, DNMT3A, DNMT3B, DNPEP, DNPEP-AS1, DNPH1, DNTTIP1, DNTTIP2, DOC2A, DOCK10, DOCK11, DOCK2, DOCK4, DOCK7, DOCK7-DT, DOCK8, DOCK9, DOHH,
DOK1, DOK2, DOK3, DOK7, DOLK, DONSON, DOP1A, DOP1B, DOT1L, DOT1L-AS1, DPAGT1, DPCD, DPEP1, DPEP3, DPF1, DPF2, DPH1, DPH3, DPH5, DPH5-DT, DPH6, DPH6-DT, DPH7, DPM2, DPM3,
DPP3, DPP4, DPP6, DPP7, DPP8, DPP9, DPPA3P10, DPPA4, DPY19L1, DPY19L2, DPY19L2P2, DPY19L3, DPY19L3-DT, DPY19L4, DPY30, DPYD, DPYSL2, DPYSL3, DR1, DRAM1, DRAM1-AS1, DRAM2, DRAP1, DRC1, DRC10,
DRC12, DRC2, DRC3, DRC4, DRC7, DRC8, DRC9, DRD1, DRG1, DRG2, DRGX, DROSHA, DSCAML1, DSCC1, DSCR9, DSE, DSG2, DSN1, DSP-AS1, DST, DSTN, DSTYK, DTD1, DTD2, DTHD1,
DTL, DTNA, DTNA-AS1, DTNB, DTNBP1, DTWD1, DTWD2, DTX1, DTX3L, DTX4, DTYMK, DUBR, DUS1L, DUS2, DUS3L, DUS4L, DUSP1, DUSP10, DUSP11, DUSP12, DUSP13B, DUSP14, DUSP15, DUSP16, DUSP18,
DUSP19, DUSP2, DUSP22, DUSP23, DUSP28, DUSP3, DUSP4, DUSP5, DUSP6, DUSP7, DUSP8, DUT, DUT-AS1, DUX4L26, DVL1, DVL2, DVL3, DXO, DYM, DYM-AS1, DYNC1H1, DYNC1I2, DYNC1LI1, DYNC1LI2, DYNC1LI2-DT,
DYNC2H1, DYNC2I1, DYNC2I2, DYNC2LI1, DYNLL1, DYNLL2, DYNLL2-DT, DYNLRB1, DYNLRB2, DYNLT1, DYNLT2, DYNLT2B, DYNLT3, DYRK1A, DYRK1B, DYRK3, DYRK3-AS1, DYRK4, DZANK1, DZIP3, E2F1, E2F2, E2F3, E2F4, E2F5,
E2F6, E2F7, E2F8, E4F1, EAF1, EAF2, EAPP, EARS2, EBAG9, EBF1, EBF3, EBF4, EBI3, EBLN3P, EBNA1BP2, EBP, EBPL, ECD, ECE1, ECE1-AS1, ECE2, ECH1, ECHDC1, ECHDC2, ECHDC3,
ECHS1, ECI1, ECI2, ECI2-DT, ECPAS, ECSIT, ECT2, EDA2R, EDARADD, EDC3, EDC4, EDDM3B, EDEM1, EDEM2, EDEM3, EDF1, EDN1, EDRF1, EDRF1-DT, EEA1, EED, EEF1A1, EEF1A1P23, EEF1AKMT1, EEF1AKMT2,
EEF1AKMT3, EEF1B2, EEF1D, EEF1E1, EEF2, EEF2K, EEF2KMT, EEFSEC, EEIG2, EEPD1, EFCAB10, EFCAB11, EFCAB12, EFCAB13, EFCAB14, EFCAB3, EFCAB5, EFCAB6, EFCAB6-DT, EFCAB7, EFEMP2, EFHB, EFHC1, EFHD1, EFHD2,
EFL1, EFNA1, EFNA3, EFNA4, EFNA4-EFNA3, EFNA5, EFNB1, EFNB2, EFR3A, EFR3B, EFTUD2, EGFL7, EGLN1, EGLN2, EGLN3, EGOT, EGR1, EGR2, EGR3, EGR4, EHBP1, EHBP1-AS1, EHBP1L1, EHD1, EHD3,
EHD4, EHF, EHHADH, EHMT1, EHMT2, EI24, EID1, EID2B, EID3, EIF1, EIF1AD, EIF1AX, EIF1AXP2, EIF1B, EIF2A, EIF2AK1, EIF2AK2, EIF2AK3, EIF2AK3-DT, EIF2AK4, EIF2AP4, EIF2B1, EIF2B2, EIF2B3, EIF2B4,
EIF2B5, EIF2D, EIF2S1, EIF2S2, EIF2S3, EIF2S3B, EIF3A, EIF3B, EIF3D, EIF3E, EIF3F, EIF3G, EIF3H, EIF3I, EIF3J, EIF3J-DT, EIF3K, EIF3L, EIF3M, EIF4A1, EIF4A2, EIF4A3, EIF4B, EIF4E, EIF4E1B,
EIF4E2, EIF4EBP2, EIF4EBP3, EIF4ENIF1, EIF4G1, EIF4G2, EIF4H, EIF5, EIF5A, EIF5A2, EIF5B, EIF6, EIPR1, ELAC1, ELAC2, ELAPOR1, ELAPOR2, ELAVL1, ELAVL2, ELAVL3, ELF1, ELF2, ELF4, ELFN1-AS1, ELK1,
ELK3, ELK4, ELL, ELL2, ELL3, ELMO1, ELMO2, ELMO3, ELMOD1, ELMOD2, ELMOD3, ELN, ELN-AS1, ELOA, ELOA-AS1, ELOB, ELOC, ELOF1, ELOVL1, ELOVL2, ELOVL2-AS1, ELOVL3, ELOVL6, ELOVL7, ELP1,
ELP2, ELP4, ELP5, ELP6, EMB, EMC1, EMC1-AS1, EMC10, EMC2, EMC3, EMC4, EMC6, EMC7, EMC8, EMC9, EMD, EME1, EME2, EMG1, EMG1-1, EMID1, EMILIN1, EMILIN2, EMILIN3, EML1,
EML2, EML2-AS1, EML3, EML4, EML5, EML6, EMP1, EMP2, EMP3, EMSY, EMSY-DT, EMX1, EMX2OS, ENAH, ENC1, ENDOD1, ENDOG, ENDOV, ENGASE, ENHO, ENKD1, ENKUR, ENO1, ENO1-AS1, ENO2,
ENO3, ENOPH1, ENOSF1, ENOX1, ENOX2, ENPP2, ENPP3, ENPP4, ENPP5, ENPP7P10, ENPP7P7, ENSA, ENSG00000004866, ENSG00000063587, ENSG00000064489, ENSG00000093100, ENSG00000100101, ENSG00000103472, ENSG00000105793, ENSG00000105889, ENSG00000106540, ENSG00000111671, ENSG00000111780, ENSG00000111850, ENSG00000115239,
ENSG00000116957, ENSG00000119812, ENSG00000120341, ENSG00000120709, ENSG00000122043, ENSG00000124224, ENSG00000124593, ENSG00000128438, ENSG00000130703, ENSG00000132204, ENSG00000132832, ENSG00000133808, ENSG00000133961, ENSG00000137843, ENSG00000139323, ENSG00000140650, ENSG00000141858, ENSG00000141979, ENSG00000142539, ENSG00000144455, ENSG00000144785, ENSG00000145075, ENSG00000145391, ENSG00000145979, ENSG00000148362,
ENSG00000149557, ENSG00000151327, ENSG00000151611, ENSG00000152926, ENSG00000154874, ENSG00000156273, ENSG00000157306, ENSG00000158169, ENSG00000158747, ENSG00000159216, ENSG00000159239, ENSG00000163156, ENSG00000163602, ENSG00000164053, ENSG00000165121, ENSG00000166272, ENSG00000166848, ENSG00000167774, ENSG00000167807, ENSG00000168852, ENSG00000169084, ENSG00000169093, ENSG00000170919, ENSG00000171570, ENSG00000171714,
ENSG00000172014, ENSG00000173366, ENSG00000174840, ENSG00000175170, ENSG00000175779, ENSG00000176124, ENSG00000176222, ENSG00000176659, ENSG00000176700, ENSG00000176882, ENSG00000176912, ENSG00000177337, ENSG00000177418, ENSG00000177738, ENSG00000178596, ENSG00000178636, ENSG00000178882, ENSG00000179082, ENSG00000179342, ENSG00000180071, ENSG00000180385, ENSG00000181135, ENSG00000181222, ENSG00000181741, ENSG00000182109,
ENSG00000182621, ENSG00000182912, ENSG00000183308, ENSG00000183514, ENSG00000184220, ENSG00000184414, ENSG00000184617, ENSG00000186047, ENSG00000186184, ENSG00000186301, ENSG00000186369, ENSG00000186448, ENSG00000186854, ENSG00000187536, ENSG00000188002, ENSG00000188185, ENSG00000188223, ENSG00000196096, ENSG00000196295, ENSG00000196301, ENSG00000196605, ENSG00000196741, ENSG00000196826, ENSG00000196951, ENSG00000197099,
ENSG00000197536, ENSG00000197794, ENSG00000197912, ENSG00000197943, ENSG00000198106, ENSG00000198211, ENSG00000198526, ENSG00000198788, ENSG00000198948, ENSG00000199719, ENSG00000200084, ENSG00000200379, ENSG00000200488, ENSG00000200649, ENSG00000201078, ENSG00000202360, ENSG00000203321, ENSG00000203441, ENSG00000203546, ENSG00000203709, ENSG00000203761, ENSG00000203804, ENSG00000204003, ENSG00000204055, ENSG00000204060,
ENSG00000204403, ENSG00000204528, ENSG00000204685, ENSG00000204709, ENSG00000204791, ENSG00000204860, ENSG00000205018, ENSG00000205360, ENSG00000205433, ENSG00000205534, ENSG00000205794, ENSG00000206120, ENSG00000206145, ENSG00000206417, ENSG00000206828, ENSG00000212127, ENSG00000212978, ENSG00000213014, ENSG00000213016, ENSG00000213076, ENSG00000213160, ENSG00000213172, ENSG00000213228, ENSG00000213540, ENSG00000213644,
ENSG00000213645, ENSG00000213857, ENSG00000213888, ENSG00000213904, ENSG00000213999, ENSG00000214106, ENSG00000214141, ENSG00000214145, ENSG00000214189, ENSG00000214190, ENSG00000214264, ENSG00000214265, ENSG00000214301, ENSG00000214369, ENSG00000214439, ENSG00000214460, ENSG00000214533, ENSG00000214534, ENSG00000214559, ENSG00000214593, ENSG00000214695, ENSG00000214900, ENSG00000214999, ENSG00000215067, ENSG00000215105,
ENSG00000215154, ENSG00000215440, ENSG00000215447, ENSG00000215464, ENSG00000215483, ENSG00000215486, ENSG00000215720, ENSG00000215734, ENSG00000215790, ENSG00000215838, ENSG00000215878, ENSG00000216331, ENSG00000216676, ENSG00000216775, ENSG00000217447, ENSG00000217718, ENSG00000217801, ENSG00000217825, ENSG00000218018, ENSG00000219487, ENSG00000219491, ENSG00000219993, ENSG00000220412, ENSG00000220804, ENSG00000221514,
ENSG00000221990, ENSG00000222515, ENSG00000222736, ENSG00000223282, ENSG00000223398, ENSG00000223473, ENSG00000223475, ENSG00000223478, ENSG00000223508, ENSG00000223546, ENSG00000223599, ENSG00000223635, ENSG00000223653, ENSG00000223725, ENSG00000223734, ENSG00000223745, ENSG00000223749, ENSG00000223768, ENSG00000223797, ENSG00000223799, ENSG00000223843, ENSG00000223935, ENSG00000224032, ENSG00000224043, ENSG00000224066,
ENSG00000224086, ENSG00000224093, ENSG00000224129, ENSG00000224157, ENSG00000224187, ENSG00000224220, ENSG00000224311, ENSG00000224318, ENSG00000224321, ENSG00000224358, ENSG00000224367, ENSG00000224415, ENSG00000224418, ENSG00000224441, ENSG00000224467, ENSG00000224505, ENSG00000224565, ENSG00000224579, ENSG00000224614, ENSG00000224616, ENSG00000224647, ENSG00000224671, ENSG00000224680, ENSG00000224713, ENSG00000224771,
ENSG00000224786, ENSG00000224897, ENSG00000224988, ENSG00000225039, ENSG00000225098, ENSG00000225136, ENSG00000225138, ENSG00000225173, ENSG00000225205, ENSG00000225240, ENSG00000225259, ENSG00000225387, ENSG00000225407, ENSG00000225416, ENSG00000225422, ENSG00000225446, ENSG00000225506, ENSG00000225511, ENSG00000225513, ENSG00000225642, ENSG00000225650, ENSG00000225675, ENSG00000225741, ENSG00000225742, ENSG00000225760,
ENSG00000225779, ENSG00000225806, ENSG00000225813, ENSG00000225880, ENSG00000225885, ENSG00000225938, ENSG00000225969, ENSG00000225975, ENSG00000225979, ENSG00000226025, ENSG00000226066, ENSG00000226072, ENSG00000226148, ENSG00000226200, ENSG00000226239, ENSG00000226314, ENSG00000226386, ENSG00000226419, ENSG00000226427, ENSG00000226435, ENSG00000226441, ENSG00000226445, ENSG00000226510, ENSG00000226641, ENSG00000226659,
ENSG00000226683, ENSG00000226747, ENSG00000226803, ENSG00000226819, ENSG00000226853, ENSG00000226856, ENSG00000226859, ENSG00000226863, ENSG00000226864, ENSG00000226912, ENSG00000226942, ENSG00000226944, ENSG00000226954, ENSG00000226968, ENSG00000226989, ENSG00000227004, ENSG00000227036, ENSG00000227038, ENSG00000227110, ENSG00000227133, ENSG00000227195, ENSG00000227262, ENSG00000227398, ENSG00000227482, ENSG00000227486,
ENSG00000227492, ENSG00000227508, ENSG00000227540, ENSG00000227671, ENSG00000227702, ENSG00000227706, ENSG00000227710, ENSG00000227718, ENSG00000227775, ENSG00000227799, ENSG00000227910, ENSG00000227925, ENSG00000227959, ENSG00000228007, ENSG00000228015, ENSG00000228043, ENSG00000228144, ENSG00000228161, ENSG00000228175, ENSG00000228201, ENSG00000228242, ENSG00000228262, ENSG00000228265, ENSG00000228274, ENSG00000228288,
ENSG00000228293, ENSG00000228318, ENSG00000228323, ENSG00000228327, ENSG00000228350, ENSG00000228393, ENSG00000228404, ENSG00000228430, ENSG00000228432, ENSG00000228473, ENSG00000228481, ENSG00000228506, ENSG00000228590, ENSG00000228616, ENSG00000228624, ENSG00000228639, ENSG00000228737, ENSG00000228782, ENSG00000228801, ENSG00000228816, ENSG00000228948, ENSG00000228956, ENSG00000229068, ENSG00000229097, ENSG00000229172,
ENSG00000229201, ENSG00000229228, ENSG00000229288, ENSG00000229291, ENSG00000229351, ENSG00000229386, ENSG00000229388, ENSG00000229390, ENSG00000229498, ENSG00000229539, ENSG00000229559, ENSG00000229567, ENSG00000229582, ENSG00000229658, ENSG00000229666, ENSG00000229715, ENSG00000229723, ENSG00000229758, ENSG00000229766, ENSG00000229862, ENSG00000229931, ENSG00000229947, ENSG00000230024, ENSG00000230039, ENSG00000230084,
ENSG00000230091, ENSG00000230138, ENSG00000230140, ENSG00000230155, ENSG00000230157, ENSG00000230185, ENSG00000230216, ENSG00000230284, ENSG00000230309, ENSG00000230310, ENSG00000230337, ENSG00000230385, ENSG00000230400, ENSG00000230428, ENSG00000230438, ENSG00000230482, ENSG00000230515, ENSG00000230521, ENSG00000230530, ENSG00000230555, ENSG00000230564, ENSG00000230607, ENSG00000230611, ENSG00000230612, ENSG00000230634,
ENSG00000230641, ENSG00000230658, ENSG00000230731, ENSG00000230832, ENSG00000230866, ENSG00000230899, ENSG00000230910, ENSG00000230955, ENSG00000231072, ENSG00000231079, ENSG00000231102, ENSG00000231154, ENSG00000231170, ENSG00000231188, ENSG00000231210, ENSG00000231292, ENSG00000231294, ENSG00000231304, ENSG00000231310, ENSG00000231346, ENSG00000231424, ENSG00000231441, ENSG00000231471, ENSG00000231544, ENSG00000231547,
ENSG00000231550, ENSG00000231584, ENSG00000231668, ENSG00000231703, ENSG00000231711, ENSG00000231762, ENSG00000231770, ENSG00000231793, ENSG00000231799, ENSG00000231802, ENSG00000231808, ENSG00000231840, ENSG00000231856, ENSG00000231881, ENSG00000231909, ENSG00000231916, ENSG00000231920, ENSG00000231978, ENSG00000232065, ENSG00000232098, ENSG00000232104, ENSG00000232117, ENSG00000232202, ENSG00000232298, ENSG00000232354,
ENSG00000232375, ENSG00000232480, ENSG00000232504, ENSG00000232532, ENSG00000232698, ENSG00000232788, ENSG00000232823, ENSG00000232830, ENSG00000232874, ENSG00000232875, ENSG00000232912, ENSG00000232920, ENSG00000232983, ENSG00000233008, ENSG00000233058, ENSG00000233070, ENSG00000233098, ENSG00000233170, ENSG00000233203, ENSG00000233246, ENSG00000233259, ENSG00000233366, ENSG00000233396, ENSG00000233410, ENSG00000233509,
ENSG00000233529, ENSG00000233537, ENSG00000233547, ENSG00000233626, ENSG00000233639, ENSG00000233672, ENSG00000233695, ENSG00000233705, ENSG00000233713, ENSG00000233720, ENSG00000233723, ENSG00000233730, ENSG00000233782, ENSG00000233792, ENSG00000233797, ENSG00000233806, ENSG00000233825, ENSG00000233836, ENSG00000233860, ENSG00000233871, ENSG00000233902, ENSG00000233937, ENSG00000233975, ENSG00000234026, ENSG00000234036,
ENSG00000234174, ENSG00000234175, ENSG00000234233, ENSG00000234282, ENSG00000234350, ENSG00000234379, ENSG00000234509, ENSG00000234515, ENSG00000234521, ENSG00000234568, ENSG00000234663, ENSG00000234695, ENSG00000234771, ENSG00000234999, ENSG00000235010, ENSG00000235013, ENSG00000235021, ENSG00000235042, ENSG00000235058, ENSG00000235084, ENSG00000235151, ENSG00000235159, ENSG00000235181, ENSG00000235189, ENSG00000235214,
ENSG00000235237, ENSG00000235280, ENSG00000235354, ENSG00000235361, ENSG00000235366, ENSG00000235616, ENSG00000235785, ENSG00000235790, ENSG00000235813, ENSG00000235816, ENSG00000235848, ENSG00000235888, ENSG00000235910, ENSG00000235944, ENSG00000236008, ENSG00000236021, ENSG00000236030, ENSG00000236107, ENSG00000236153, ENSG00000236200, ENSG00000236208, ENSG00000236255, ENSG00000236269, ENSG00000236318, ENSG00000236352,
ENSG00000236355, ENSG00000236514, ENSG00000236519, ENSG00000236527, ENSG00000236591, ENSG00000236617, ENSG00000236677, ENSG00000236813, ENSG00000236834, ENSG00000236869, ENSG00000236894, ENSG00000236930, ENSG00000237004, ENSG00000237021, ENSG00000237054, ENSG00000237118, ENSG00000237126, ENSG00000237193, ENSG00000237249, ENSG00000237276, ENSG00000237298, ENSG00000237301, ENSG00000237352, ENSG00000237398, ENSG00000237436,
ENSG00000237438, ENSG00000237590, ENSG00000237620, ENSG00000237637, ENSG00000237753, ENSG00000237757, ENSG00000237797, ENSG00000237854, ENSG00000237879, ENSG00000237945, ENSG00000237980, ENSG00000238018, ENSG00000238042, ENSG00000238045, ENSG00000238048, ENSG00000238058, ENSG00000238063, ENSG00000238094, ENSG00000238123, ENSG00000238132, ENSG00000238138, ENSG00000238141, ENSG00000238164, ENSG00000238166, ENSG00000238221,
ENSG00000238266, ENSG00000238279, ENSG00000238287, ENSG00000238290, ENSG00000238755, ENSG00000239445, ENSG00000239523, ENSG00000239524, ENSG00000239569, ENSG00000239899, ENSG00000239911, ENSG00000239917, ENSG00000239944, ENSG00000239969, ENSG00000239985, ENSG00000240050, ENSG00000240063, ENSG00000240180, ENSG00000240216, ENSG00000240429, ENSG00000240790, ENSG00000240793, ENSG00000240875, ENSG00000241057, ENSG00000241143,
ENSG00000241146, ENSG00000241464, ENSG00000241641, ENSG00000242073, ENSG00000242244, ENSG00000242267, ENSG00000242337, ENSG00000242411, ENSG00000242444, ENSG00000242735, ENSG00000242759, ENSG00000242797, ENSG00000243016, ENSG00000243024, ENSG00000243044, ENSG00000243300, ENSG00000243479, ENSG00000243501, ENSG00000244036, ENSG00000244039, ENSG00000244153, ENSG00000244255, ENSG00000244490, ENSG00000244513, ENSG00000244560,
ENSG00000244573, ENSG00000244627, ENSG00000244649, ENSG00000244653, ENSG00000244668, ENSG00000244717, ENSG00000244879, ENSG00000245059, ENSG00000245281, ENSG00000245322, ENSG00000245526, ENSG00000245552, ENSG00000245694, ENSG00000245750, ENSG00000245904, ENSG00000245910, ENSG00000245958, ENSG00000246095, ENSG00000246250, ENSG00000246263, ENSG00000246283, ENSG00000246323, ENSG00000246334, ENSG00000246560, ENSG00000246596,
ENSG00000246877, ENSG00000246889, ENSG00000246898, ENSG00000246982, ENSG00000247049, ENSG00000247199, ENSG00000247317, ENSG00000247324, ENSG00000247373, ENSG00000247570, ENSG00000247699, ENSG00000247735, ENSG00000248019, ENSG00000248092, ENSG00000248101, ENSG00000248121, ENSG00000248161, ENSG00000248249, ENSG00000248275, ENSG00000248278, ENSG00000248334, ENSG00000248408, ENSG00000248452, ENSG00000248503, ENSG00000248537,
ENSG00000248554, ENSG00000248571, ENSG00000248587, ENSG00000248668, ENSG00000248682, ENSG00000248884, ENSG00000248925, ENSG00000248993, ENSG00000248996, ENSG00000249068, ENSG00000249069, ENSG00000249085, ENSG00000249096, ENSG00000249141, ENSG00000249149, ENSG00000249189, ENSG00000249240, ENSG00000249249, ENSG00000249271, ENSG00000249334, ENSG00000249372, ENSG00000249494, ENSG00000249520, ENSG00000249572, ENSG00000249577,
ENSG00000249599, ENSG00000249673, ENSG00000249679, ENSG00000249738, ENSG00000249741, ENSG00000249743, ENSG00000249819, ENSG00000249863, ENSG00000249881, ENSG00000249898, ENSG00000250061, ENSG00000250115, ENSG00000250130, ENSG00000250159, ENSG00000250214, ENSG00000250222, ENSG00000250244, ENSG00000250264, ENSG00000250299, ENSG00000250309, ENSG00000250330, ENSG00000250385, ENSG00000250400, ENSG00000250523, ENSG00000250562,
ENSG00000250600, ENSG00000250634, ENSG00000250644, ENSG00000250666, ENSG00000250692, ENSG00000250727, ENSG00000250740, ENSG00000250770, ENSG00000250801, ENSG00000250848, ENSG00000250850, ENSG00000250900, ENSG00000250910, ENSG00000250914, ENSG00000250938, ENSG00000250979, ENSG00000251015, ENSG00000251131, ENSG00000251151, ENSG00000251161, ENSG00000251171, ENSG00000251195, ENSG00000251235, ENSG00000251279, ENSG00000251298
